Disease: focal segmental glomerulosclerosis 7
Species: Danio rerio
Database: Alliance of Genome Resources disease annotations
Description: A focal segmental glomerulosclerosis that has material basis in an autosomal dominant mutation of the PAX2 gene on chromosome 10q24.31.
Identifier: DOID:0111132
Synonyms: FSGS7
Parent terms: is a autosomal dominant disease; is a focal segmental glomerulosclerosis
Evidence codes: IEA electronic annotation

Associated genes (2):
- pax2a (paired box 2a): implicated via orthology, IEA based on PAX2 (Hsa)
- pax2b (paired box 2b): implicated via orthology, IEA based on PAX2 (Hsa)
